Organism: Drosophila melanogaster
Source: Alliance of Genome Resources disease annotations
Evidence codes: IEA electronic annotation

Associated genes (1):
- hgo (homogentisate 1,2-dioxygenase): implicated via orthology, IEA based on HGD (Hsa), Hgd (Mmu) | implicated, CEA (TI{CRIMIC.TG4.0}Hgd<CR02282-TG4.0>) PMID:38416643

Disease: alkaptonuria
An amino acid metabolic disorder that involves phenylalanine and tyrosine metabolism with the accumulation of homogentisic acid, a toxic tyrosine byproduct.
Identifier: DOID:9270
Synonyms: AKU; Alcaptonuria; Alcaptonurias; HGD-RELATED CONDITION; homogentisate 1,2-dioxygenase deficiency; Homogentisic Acid Oxidase Deficiency
Parent terms: is a amino acid metabolic disorder
